# AHRR (aryl hydrocarbon receptor repressor)

Organism: Homo sapiens
Source: ChEA3 tissue library, urinary
Content: genes co-expressed with the factor in samples of this tissue

Co-expressed genes (300):
DLX4, POU4F1, RP11-251G23.2, CTD-2228K2.1, ARHGDIG, NEUROG2, EEF2, GATA4, NKX3-2, DEAF1, SMOC1, HAND1, CRYGD, RAC3, LBX1, NPAS1, HIRIP3, RNF40, GBX1, NKX2-5, CDC7, INTS14, LHX2, ENTREP3, MCM2,
CDC25A, EN2, ULBP1, EDC3, CDX2, SUSD5, RPS2P5, ZNF768, BARHL2, CDT1, REEP2, EEF1G, DIRAS1, VGLL2, BRSK2, DPYSL5, UBE2O, NT5C3B, CTPS1, LINC02693, RAD54L, DCLRE1B, DHFR, HPRT1, CCDC140,
CHAF1A, MDC1, SLAIN1, DLX1, RFC2, EBF3, WASF1, TCOF1, MPP2, GEMIN4, RADX, SSRP1, NCAPD3, ZNF689, PRC1, DLX2, PPP5C, PARP1, LHX8, TEX36, RPL36A, YARS1, NTMT2, CENPU, NUP188,
MYBL2, RPL36AP26, MCM6, NHLH2, NME4, POLA2, RPS2P55, DASS-161H22.6, RPS2, POLE3, NCAPH, SYT3, FOXG1, KCNC1, SPINK2, CERS1, FTLP12, SRP68, HOXD13, ISL2, RRM1, PDIA2, USP39, SLC6A15, SLC35F1,
TIMELESS, PIP5K1A, SCML2, MTHFD1, SNRPA1, PCMT1, GOLGA8T, ATP8B2, PLS3, DIPK1B, KIF7, RP11-1134I14.4, ZWINT, SAE1, COPS3, TRIP13, IGF2BP1, BCOR, TAF5L, HELT, RPL7A, MCM3, TOP3A, MTHFD1L, JPH3,
NVL, ELOVL4, TARS1, PRPF19, KATNA1, GATA6, BORA, SLIT2, RFC5, C22orf46P, GNL2, SETD1A, PCDH19, CCT3, KHSRP, SARS1, MAZ, NCDN, NKX2-8, PHGDH, WDR5, RDM1, BYSL, PNMA2, TIPIN,
PCGF6, RP11-345F18.1, RPA2, TARS2, AEN, EFTUD2, CDK16, FGF21, PRRT4, PRDM13, SLFN11, UBE2S, CSNK1E, PITX3, SNCB, RPS4X, IGLVIVOR22-1, RBBP7, FBXO5, CDC23, CCT7, FZD9, DHX30, SP9, DNAAF3,
VPS33A, CHD1L, RNASEH2A, CFC1, FEN1, NCAPD2, RPL4, BIRC5, RCC1, GLO1, RPS3, PRMT5, MZT1, EXO1, ADAM11, CDCA7, DMRTA2, DTL, MED24, FARSA, ENTR1, ZMYND19, SYNGR4, AGK, PAX3,
NUP133, BLMH, HAPLN2, ASIC1, FSD1, CILP2, RPA1, UBE2M, DNAAF5, CDC6, RPL9, WRAP73, RP3-366N23.4, MARS1, TBC1D10B, NAA10, DHX40P1, PPP1R8, ABCF2, CENPQ, DAXX, BBS7, CDC45, PPP4C, AARS2,
PAICS, MCM7, HMX3, ORC1, XRCC6, TRBV26OR9-2, HSF2, RIMS4, CCDC28A-AS1, MCMBP, TBCE, INTS7, TAF5, FAF1, FBLL1, RUVBL2, SF3A3, DCLRE1A, B4GALT2, RP11-216L13.17, EME1, POLD1, FBL, POLR3A, PAX6,
PDXP, FANCI, TBXT, CDCA5, SAAL1, NUP205, HDDC3, CBX2, TRBV20OR9-2, PSMC3IP, SMG8, LAS1L, PM20D2, MRPL37, HROB, EPOP, MKS1, MASTL, GTPBP3, GINS2, NKRF, FOXM1, GRK6, KRTAP19-1, LIN9,
NOC2L, ALX4, SIX1, SIMC1, PPA1, RACK1, RP11-452G18.2, ESPL1, KATNB1, WNT10B, ASNS, VAX2, CKAP2, OR1F1, EIF3I, GTF3C5, IMPDH2, PUSL1, NCAPG2, DPF1, NOP14, ZNF473, RNF220, PLK1, KLHDC3
